Organism: Mus musculus
Source: Rat Genome Database disease ontology annotations
Evidence codes: IMP mutant phenotype; ISO sequence orthology

Genes annotated directly (20):
- Aicda (activation-induced cytidine deaminase): IMP PMID:18716662
- Aire (autoimmune regulator): ISO from ClinVar PMID:25741868
- Apoe (apolipoprotein E): ISO from ClinVar PMID:25741868
- Arpc1b (actin related protein 2/3 complex, subunit 1B): ISO PMID:23292007
- Cblif (cobalamin binding intrinsic factor): ISO PMID:1097299
- Ccl2 (C-C motif chemokine ligand 2): treatment, ISO PMID:23892052
- Ctla4 (cytotoxic T-lymphocyte-associated protein 4): ISO from ClinVar PMID:25741868
- Cxcl15 (C-X-C motif chemokine ligand 15): disease progression, ISO PMID:20380014
- Gstm1 (glutathione S-transferase, mu 1): ISO PMID:15112335
- Lama1 (laminin, alpha 1): ISO from ClinVar PMID:25741868
- Mir155 (microRNA 155): ISO PMID:29250766
- Nfasc (neurofascin): ISO from ClinVar
- Nfkbia (nuclear factor of kappa light polypeptide gene enhancer in B cells inhibitor, alpha): treatment, ISO PMID:25335260
- Nod2 (nucleotide-binding oligomerization domain containing 2): ISO PMID:20230816
- Ptgs2 (prostaglandin-endoperoxide synthase 2): ISO PMID:18646190
- Rnf43 (ring finger protein 43): exacerbates, IMP PMID:30884828
- Sin3a (SIN3 transcription regulator family member A): ISO from ClinVar
- Tnf (tumor necrosis factor): treatment, ISO PMID:25335260
- Trpa1 (transient receptor potential cation channel, subfamily A, member 1): ISO PMID:32764237
- Trpv1 (transient receptor potential cation channel, subfamily V, member 1): ISO PMID:32764237

Further genes annotated to more specific terms (22):
Pth Ccl26 Mir146 Gpx2 Il6 Jak2 Mir375 H2-Ab1 Atp4b Nos2 Ptpn11 Fgfr2 Osmr Rel Il1b Il5 Nfkb1 Nfkb2 Afg3l2 H2-Eb1 Trem1 Gsr

Disease: gastritis
A stomach disease that is an inflammation of the lining of the stomach.
Identifier: DOID:4029
Synonyms: Gastritides
Parent terms: is a gastroenteritis; is a stomach disease
Child terms with annotated genes: eosinophilic gastroenteritis (6); bacterial gastritis (5); alcoholic gastritis (5); gastric mucosal hypertrophy (1); atrophic gastritis (11)
